Organism: Homo sapiens
Source: miEAA, miRWalk GO mature

microRNAs (66):
- hsa-let-7a-5p
- hsa-let-7b-5p
- hsa-let-7d-5p
- hsa-miR-1-3p
- hsa-miR-103a-3p
- hsa-miR-106b-5p
- hsa-miR-122-5p
- hsa-miR-1226-3p
- hsa-miR-124-3p
- hsa-miR-125b-5p
- hsa-miR-1260b
- hsa-miR-1296-5p
- hsa-miR-1301-3p
- hsa-miR-148b-3p
- hsa-miR-149-5p
- hsa-miR-155-5p
- hsa-miR-16-5p
- hsa-miR-17-3p
- hsa-miR-17-5p
- hsa-miR-181b-5p
- hsa-miR-182-5p
- hsa-miR-186-3p
- hsa-miR-186-5p
- hsa-miR-192-5p
- hsa-miR-193b-3p
- hsa-miR-196b-5p
- hsa-miR-203a-3p
- hsa-miR-20a-5p
- hsa-miR-21-5p
- hsa-miR-215-5p
- hsa-miR-221-3p
- hsa-miR-222-3p
- hsa-miR-23b-3p
- hsa-miR-24-3p
- hsa-miR-25-3p
- hsa-miR-26b-5p
- hsa-miR-302b-3p
- hsa-miR-30a-5p
- hsa-miR-30b-5p
- hsa-miR-30c-5p
- hsa-miR-320a-3p
- hsa-miR-324-3p
- hsa-miR-324-5p
- hsa-miR-330-5p
- hsa-miR-331-3p
- hsa-miR-335-5p
- hsa-miR-339-5p
- hsa-miR-342-3p
- hsa-miR-34a-5p
- hsa-miR-3615
- hsa-miR-377-3p
- hsa-miR-423-3p
- hsa-miR-425-5p
- hsa-miR-484
- hsa-miR-590-3p
- hsa-miR-610
- hsa-miR-615-3p
- hsa-miR-671-5p
- hsa-miR-7-5p
- hsa-miR-744-5p
- hsa-miR-769-3p
- hsa-miR-877-3p
- hsa-miR-92a-3p
- hsa-miR-92b-3p
- hsa-miR-940
- hsa-miR-98-5p

microRNA set: GO0051289 protein homotetramerization
